Organism: Homo sapiens
Source: Harmonizome dataset GeneRIF Biological Term Annotations
Set type: biological term
Association: gene-biological term associations from literature-supported statements describing functions of genes
Measurement: association by literature curation

Genes (194):
CNTF, CTSH, SFRP1, CREBBP, EDN1, CD3E, GCK, CYP1A2, PPP3R1, STAT3, MPG, TRIM21, MECP2, LEPR, UBQLN1, SLC16A1, CCR2, TSHR, CTNND1, CTTN, PPP1CC, ADIPOQ, MAZ, SRC, HLA-B,
FBXO32, VDR, LEP, TF, HMOX1, SOCS3, ITGA5, CTNNB1, PDCD1, CBS, RAET1L, SOST, CD40, MIR181A2, CNR2, NPM1, ITGAV, IAPP, TNF, FHL1, MMP3, RPS6KB1, FNDC5, G6PC2, VEGFA,
ITGB3, LYZ, CD1D, DSG3, ACVR1B, BDNF, SP1, ANTXR2, EIF2S1, ERBB2, HSD11B1, HECW1, LHCGR, TGFB1, SLC2A4, CCR7, ITGAL, MAPK3, FLNA, CD3D, ESR1, MSTN, TNFSF13B, ITGB1, FUS,
CTNNA1, CD5, PRKCA, RETN, OPRM1, VCL, ATP2A2, GH1, CHRNA5, AR, APP, ABCB11, VASP, GP1BA, KL, CDH5, GC, TNRC6C, BDKRB2, TLN1, VWF, GCKR, APOBEC3B, E2F3, TP53,
ESR2, SNCA, AGTR1, IL2RA, PTPN22, SLC12A5, F7, IFNB1, CDH1, ACVR2B, POLB, ACTN3, TGFA, KIT, GAS7, TRIM63, ZIC2, PPARG, RTN4RL2, CHRNA7, ADRB2, MC4R, GAPDH, NOS2, FZD1,
MAPK1, PLOD2, ARHGAP32, PABPC1, TRPV1, TTN, CEBPB, MTHFR, PLIN2, PLP1, SQSTM1, SAT1, GRK6, SST, IDE, SOD1, AMPD1, JUN, SLC30A8, DES, FGF7, IL6, C3, HIF1A, NODAL,
AGT, ITGA4, CASP8, FGG, BAIAP2, CREB1, CNTFR, CRP, DLK1, APOE, COMT, VEGFC, MTNR1B, CD3G, CD247, ACTA1, PPARA, DMD, WNT16, NFKB1, NUAK1, RPA1, PTGS1, PTGS2, CYP51A1,
NMU, IL1B, CR2, TRPV4, F11R, MTRR, ANKRD6, FST, ACE, NR3C1, NTF3, ATF6, ARC, CCL2, IGF1, TLR3, IL15, PIN1, KCNQ1

Gene list: strength
